Set: Pericarditis
Species: Homo sapiens
Database: Enrichr library Jensen DISEASES
Set type: genes associated with a disease
Resource: http://diseases.jensenlab.org/

Genes (14):
ACOT12, ADTRP, CD40LG, CRP, DNASE1L3, IL1RN, MIR1279, NLRP6, PES1, PIK3C2A, PRG4, SULT1E1, TNFRSF1A, TNNI3
